Gene set: Macroglossia
Species: Homo sapiens
Database: Enrichr library DisGeNET
Set type: genes associated with a disease
Resource: https://www.disgenet.org

Genes (93):
- ABCC9 (ATP binding cassette subfamily C member 9)
- ACTB (actin beta)
- AGA (aspartylglucosaminidase)
- AIP (AHR interacting HSP90 co-chaperone)
- AKT1 (AKT serine/threonine kinase 1)
- AMPD2 (adenosine monophosphate deaminase 2)
- ARID1A (AT-rich interaction domain 1A)
- ARSB (arylsulfatase B)
- ATP6V1B2 (ATPase H+ transporting V1 subunit B2)
- ATRX (ATRX chromatin remodeler)
- BAZ1B (bromodomain adjacent to zinc finger domain 1B)
- CDKN1C (cyclin dependent kinase inhibitor 1C)
- CLIP2 (CAP-Gly domain containing linker protein 2)
- CRPPA (CDP-L-ribitol pyrophosphorylase A)
- CUL4B (cullin 4B)
- DNMT3B (DNA methyltransferase 3 beta)
- DUOX2 (dual oxidase 2)
- DUOXA2 (dual oxidase maturation factor 2)
- DVL1 (dishevelled segment polarity protein 1)
- EHMT1 (euchromatic histone lysine methyltransferase 1)
- ELN (elastin)
- FIBP (FGF1 intracellular binding protein)
- FKRP (fukutin related protein)
- FOXE1 (forkhead box E1)
- FOXG1 (forkhead box G1)
- FTO (FTO alpha-ketoglutarate dependent dioxygenase)
- FUCA1 (alpha-L-fucosidase 1)
- GAA (alpha glucosidase)
- GATA1 (GATA binding protein 1)
- GNPTAB (N-acetylglucosamine-1-phosphate transferase subunits alpha and beta)
- GPC3 (glypican 3)
- GPC4 (glypican 4)
- GPR101 (G protein-coupled receptor 101)
- GTF2I (general transcription factor IIi)
- GTF2IRD1 (GTF2I repeat domain containing 1)
- H19 (H19 imprinted maternally expressed transcript)
- H19-ICR
- HEXB (hexosaminidase subunit beta)
- HRAS (HRas proto-oncogene, GTPase)
- HYMAI (hydatidiform mole associated and imprinted)
- ICR1
- IDS (iduronate 2-sulfatase)
- IDUA (alpha-L-iduronidase)
- IGF2 (insulin like growth factor 2)
- INPP5E (inositol polyphosphate-5-phosphatase E)
- IYD (iodotyrosine deiodinase)
- KCNQ1 (potassium voltage-gated channel subfamily Q member 1)
- KCNQ1OT1 (KCNQ1 opposite strand/antisense transcript 1)
- KLLN (killin, p53 regulated DNA replication inhibitor)
- LAMA2 (laminin subunit alpha 2)
- LARGE1 (LARGE xylosyl- and glucuronyltransferase 1)
- LIMK1 (LIM domain kinase 1)
- MAN2B1 (mannosidase alpha class 2B member 1)
- MED13L (mediator complex subunit 13L)
- MT-TW (mitochondrially encoded tRNA tryptophan)
- NKX2-1 (NK2 homeobox 1)
- NKX2-5 (NK2 homeobox 5)
- NSD1 (nuclear receptor binding SET domain protein 1)
- PAX8 (paired box 8)
- PEX1 (peroxisomal biogenesis factor 1)
- PIK3CA (phosphatidylinositol-4,5-bisphosphate 3-kinase catalytic subunit alpha)
- PLAGL1 (PLAG1 like zinc finger 1)
- POMT1 (protein O-mannosyltransferase 1)
- POMT2 (protein O-mannosyltransferase 2)
- POU1F1 (POU class 1 homeobox 1)
- PQBP1 (polyglutamine binding protein 1)
- PSMB8 (proteasome 20S subunit beta 8)
- PTEN (phosphatase and tensin homolog)
- RFC2 (replication factor C subunit 2)
- RNF125 (ring finger protein 125)
- ROR2 (ROR family WNT receptor 2)
- SDHB (succinate dehydrogenase complex iron sulfur subunit B)
- SDHC (succinate dehydrogenase complex subunit C)
- SDHD (succinate dehydrogenase complex subunit D)
- SEC23B (SEC23 homolog B, COPII component)
- SETBP1 (SET binding protein 1)
- SLC26A4 (solute carrier family 26 member 4)
- SLC5A5 (solute carrier family 5 member 5)
- SMARCA4 (SWI/SNF related BAF chromatin remodeling complex subunit ATPase 4)
- SMARCB1 (SWI/SNF related BAF chromatin remodeling complex subunit B1)
- SNIP1 (Smad nuclear interacting protein 1)
- TBL2 (transducin beta like 2)
- TG (thyroglobulin)
- THRA (thyroid hormone receptor alpha)
- THRB (thyroid hormone receptor beta)
- TPO (thyroid peroxidase)
- TRAF3IP2 (TRAF3 interacting protein 2)
- TRHR (thyrotropin releasing hormone receptor)
- TSHB (thyroid stimulating hormone subunit beta)
- TSHR (thyroid stimulating hormone receptor)
- UBE3A (ubiquitin protein ligase E3A)
- VPS33A (VPS33A core subunit of CORVET and HOPS complexes)
- WNT5A (Wnt family member 5A)
